Organism: Homo sapiens
Source: Harmonizome dataset GeneRIF Biological Term Annotations
Set type: biological term
Association: gene-biological term associations from literature-supported statements describing functions of genes
Measurement: association by literature curation

Genes (28):
AKT1 AR CCND1 CDC37 CDH1 ERG FAS FASLG GBA1 GSK3B HIF1A HSP90AB1 HSPA7 IL6 JAK2 MIR21 MMP9 NFKB1 NOTCH1 NR2C2 PGR PTGES3 RELA SNAI1 STAT3
TNFRSF10A TNFRSF10B TNFSF10

Gene set: celastrol
